# mitochondrial electron transport, succinate to ubiquinone

Organism: Macaca mulatta
Source: Gene Ontology annotations
Aspect: biological process
Evidence codes: IBA biological aspect of ancestor; IEA electronic annotation

The transfer of electrons from succinate to ubiquinone that occurs during oxidative phosphorylation, mediated by the multisubunit enzyme known as complex II.

Genes annotated directly (1):
- SDHAF2 (succinate dehydrogenase complex assembly factor 2): involved in, IEA; IBA

Genes annotated directly: involved in, IBA (6):
LOC711326, SDHC, LOC702309, SDHA, SDHD, LOC701966

Identifier: GO:0006121
Synonyms: mitochondrial electron transport, succinate to coenzyme Q; oxidative phosphorylation, succinate to ubiquinone
Parent terms: is a aerobic electron transport chain; part of mitochondrial ATP synthesis coupled electron transport
